Organism: Homo sapiens
Source: CellMarker 2.0
Tissue: Undefined
Condition: normal

Marker genes (2):
- CD24 (CD24 molecule): experiment (PMID 34465614)
- MME (membrane metalloendopeptidase): experiment (PMID 34465614)

Cell type: Transitional B cell, Undefined
Cell Ontology: CL:0000818
Papers: B-Cell Compartmental Features and Molecular Basis for Therapy in Autoimmune Disease. Neurology(R) neuroimmunology & neuroinflammation 2021 (PMID 34465614)
